# [phosphorylase] phosphatase activity (GO:0050196)

Organism: Homo sapiens
Source: miEAA, GO Annotations indirect mature

microRNAs (33):
hsa-miR-6873-3p hsa-miR-4691-5p hsa-miR-4777-5p hsa-miR-1238-3p hsa-miR-518f-5p hsa-miR-6817-3p hsa-miR-8067 hsa-miR-518d-5p hsa-miR-4768-5p hsa-miR-6508-5p hsa-miR-660-3p hsa-miR-526a-5p hsa-miR-6515-3p hsa-miR-520c-5p hsa-miR-519a-5p hsa-miR-1248 hsa-miR-6833-3p hsa-miR-519b-5p hsa-miR-5197-3p hsa-miR-518e-5p hsa-miR-1237-3p hsa-miR-522-5p hsa-miR-627-3p hsa-miR-670-3p hsa-miR-6792-3p
hsa-miR-1236-3p hsa-miR-6749-3p hsa-miR-5193 hsa-miR-942-5p hsa-miR-7110-3p hsa-miR-519c-5p hsa-miR-523-5p hsa-miR-6868-3p
